Organism: Homo sapiens
Source: Probes & Drugs

Targets (7):
- AMPC: inhibitor; covalent; biochemical pActivity 6.76
- BLA: inhibitor; covalent
- BLAZ: inhibitor
- FAAH (fatty acid amide hydrolase): biochemical pActivity 6.82
- LYPLA1 (lysophospholipase 1): biochemical pActivity 5.64
- LYPLA2 (lysophospholipase 2): biochemical pActivity 6.28
- MGLL (monoglyceride lipase): biochemical pActivity 4.5

Compound: Benzo[B]Thiophene-2-Boronic Acid
